PHB2 (prohibitin 2)
Homo sapiens, GTRD 20.06

Method: at least one ChIP-seq meta-cluster of the factor in the promoter, -1000 to +100 bp from the transcription start site

Bound genes (236):
CRKL NME2 AC016957.2 CAMK2N1 ZCCHC24 TRMT1 ENSG00000282024 RABEP2 TKFC TBC1D4 NUP155 PPP1R15A RNVU1-14 TBL3 SLC22A7 PRSS8 ENSG00000249406 LAMP1 FOXO4 BSG ENSG00000223782 AFG2B RNA5SP324 AC008760.2 RPS16
MIIP DNAAF5 ERCC2 DDA1 BLTP3B-DT ACRBP UBE2QL1 ENAM SLC8A2 HDAC6 KIRREL2 HOMER2 NACC1 UCA1 ARF4 AC084211.1 SDE2 RNF43 FAXDC2 SIN3B ENSG00000258529 WWC2-AS1 MIR4659B RNU5F-1 SMG1
PIGL AC010333.3 RNU6-169P RNVU1-19 ASIC4 MIR4729 SRD5A3-AS1 ENSG00000281938 UQCC3 ENSG00000198948 BCCIP GARRE1 GUK1 PREX1 ATP2B4 CHCHD2 NECTIN2 ENSG00000279599 HMBS POGLUT1 RNY3P11 TBKBP1 KLRK1-AS1 GYPB TATDN3
GFI1B TMEM116 EXOSC7 FOXO3 IQGAP1 MAN2A2 ENSG00000253258 CPXM1 ENSG00000230832 ACSL6 PISD AL392086.1 RNVU1-32 ENSG00000257221 WNK4 CCDC137P1 AC079801.1 CLTC CRPPA-AS1 CLEC16A CHD4 GYPE AC082651.4 UBASH3A AAAS
ATG4D MARCHF2 ARRDC2 DDX1 EHD1 MCAM SPINK4 AHI1 ENSG00000280403 G6PD AL662884.1 VILL ASIC1 RUNX1T1 BLTP3B ENSG00000280247 RHBDD1 IL1R1 NFE2 AGRN ENSG00000269580 UROS LOC105372738 TNS1 CNGB1
PLA2G6 ENSG00000279744 AP002478.2 CA1 DAAM1 MIR1205 S100Z AC010205.1 DNHD1 AP003498.1 UBE2O PIK3AP1 CEP95 TFR2 TCP11L2 MEF2C-AS1 NPL ENSG00000235945 NIPSNAP2 C11orf21 EGFL7 ZNF83 RBPJL Y_RNA TMC5-AS1
RUSF1 LINC02772 RHOBTB3 LYL1 PLEKHA4 NFKBIE ENSG00000273257 ENSG00000166984 CPQ SYN3 CCDC162P KRTAP1-3 MIR4441 ENSG00000250496 FAM234B KLHL22 NFIX SPMIP8 GYPA RPL22L1 ENSG00000227706 TRAPPC9 LOC124904687 NLRP7 AC245014.3
AC027279.2 TMBIM1 TESMIN UBTF ARFGEF2 DNAJB2 EXOSC10 RN7SKP192 CASS4 SFRP5 MIR4252 DAZAP1 GET4 ENSG00000237947 RIPOR3 WIPI2 CHPT1 AC136431.1 SPTAN1 FKBP8 LOC105379327 ERVE-5 MEGF11 NECAB2 LOC107984948
AL008729.2 HEMGN GMFB PPOX RNFT2 SEPTIN9 RNVU1-26 USP20 AQP8 RANBP1 C17orf58 TMCC3 ZFPM2 ENSG00000225760 HDDC2 PRKD1 SACK1A UROD PTMS YPEL4 NXT2 SNORD3J CHMP3 CFAP418-AS1 MIR4766
PDE6G YJU2 BAHCC1 AXL RFX1 KCNQ4 CLP1 MIR130AHG MYO5B ENSG00000237525 FCMR
